GO term: phosphatidylinositol-4,5-bisphosphate binding
Species: Candida parapsilosis CDC317
Database: Gene Ontology annotations
Description: Binding to phosphatidylinositol-4,5-bisphosphate, a derivative of phosphatidylinositol in which the inositol ring is phosphorylated at the 4' and 5' positions.
Identifier: GO:0005546
Synonyms: 1-phosphatidyl-1D-myo-inositol 4,5-bisphosphate binding; phosphatidylinositol 4,5-bisphosphate binding; PtdIns(4,5)P2 binding
Parent terms: is a phosphatidylinositol phosphate binding; is a phosphatidylinositol bisphosphate binding
Aspect: molecular function
Evidence codes: IEA electronic annotation

Genes annotated directly (2):
- CPAR2_214020 (epsin): enables, IEA
- CPAR2_110020 (uncharacterized protein): enables, IEA
